Organism: Arabidopsis thaliana
Source: miEAA, GO Annotations indirect mature

microRNAs (3):
- ath-miR160a-5p
- ath-miR160b
- ath-miR160c-5p

microRNA set: pattern specification process (GO:0007389)
